Organism: Homo sapiens
Source: Harmonizome dataset Pathway Commons Protein-Protein Interactions
Set type: interacting protein
Association: protein-protein associations from low-throughput or high-throughput protein-protein interaction data
Measurement: association by data aggregation

Genes (28):
PDPK1, CTNNB1, HNF4A, MAPK3, PXN, GAB1, ALK, DLG4, INSR, PPFIA1, NTRK1, LCK, GRIN2B, UBC, CBL, TEC, PPFIA3, MET, NSF, TEK, TIE1, PPFIA2, ERBB2, CSK, PDGFRB,
WAS, EPOR, CDH2

Gene set: PTPRG
protein tyrosine phosphatase, receptor type, G. The protein encoded by this gene is a member of the protein tyrosine phosphatase (PTP) family. PTPs are known to be signaling molecules that regulate a variety of cellular processes including cell growth, differentiation, mitotic cycle, and oncogenic transformation. This PTP possesses an extracellular region, a single transmembrane region, and two tandem intracytoplasmic catalytic domains, and thus represents a receptor-type PTP. The extracellular region of this PTP contains a carbonic anhydrase-like (CAH) domain, which is also found in the extracellular region of PTPRBETA/ZETA. This gene is located in a chromosomal region that is frequently deleted in renal cell carcinoma and lung carcinoma, thus is thought to be a candidate tumor suppressor gene. [provided by RefSeq, Jul 2008] (NCBI Entrez Gene Database, 5793)
Link: http://www.ncbi.nlm.nih.gov/gene/5793
